Organism: Rattus norvegicus
Source: Reactome, Enrichment Map gene sets
Note: members projected from human orthologs

Genes (2):
Gpt, Gpt2

Pathway: Alanine metabolism
Identifier: R-RNO-8964540.1
